Fraser syndrome
Rattus norvegicus, Rat Genome Database disease ontology annotations

A syndrome characterized by cryptophthalmos, syndactyly, ambiguous genitalia, laryngeal and genitourinary malformations, oral clefting, and mental retardation that has material basis in homozygous or compound heterozygous mutation in the FRAS1 gene on chromosome 4q21, the FREM2 gene on chromosome 13q13, or the GRIP1 gene on chromosome 12q14.

Identifier: DOID:0090001
Synonyms: cryptophthalmos-syndactyly syndrome; cryptophthalmos with other malformations
Parent terms: is a autosomal recessive disease; is a cryptophthalmia; is a syndactyly; is a syndrome; is a Urogenital Abnormalities; is a Multiple Abnormalities; is a Respiratory System Abnormalities
Child terms with annotated genes: Fraser syndrome 1 (3); Fraser syndrome 3 (14); Fraser syndrome 2 (2)
Evidence codes: ISO sequence orthology; ISS sequence or structural similarity

Genes annotated directly (4):
- Grip1 (glutamate receptor interacting protein 1): ISO from ClinVar PMID:21383172; ISS from MouseDO
- Fras1 (Fraser extracellular matrix complex subunit 1): ISO from ClinVar PMID:12766769; ISO from CTD PMID:17163535; ISS from MouseDO
- Frem1 (Fras1 related extracellular matrix 1): ISS from MouseDO
- Frem2 (FRAS1 related extracellular matrix 2): ISO from CTD PMID:17163535; ISO from ClinVar PMID:18203166; ISS from MouseDO

Further genes annotated to more specific terms (14):
- Adamts14 (ADAM metallopeptidase with thrombospondin type 1 motif, 14)
- Aipl1 (AIP like 1 HSP90 co-chaperone)
- Bclaf1 (BCL2-associated transcription factor 1)
- Borcs6 (BLOC-1 related complex subunit 6)
- Frem2<fpl>
- Gnb5 (G protein subunit beta 5)
- Lsm10 (LSM10, U7 small nuclear RNA associated)
- Med23 (mediator complex subunit 23)
- Mpc1 (mitochondrial pyruvate carrier 1)
- Myo18b (myosin XVIIIb)
- Odad1 (outer dynein arm docking complex subunit 1)
- Tlcd3a (TLC domain containing 3A)
- Wdr81 (WD repeat domain 81)
- Zxda (zinc finger, X-linked, duplicated A)
